# RP4-694B14.5

Organism: Homo sapiens
Source: miEAA, NPInter precursor

microRNAs (1):
hsa-mir-196a-2
